microRNA set: AC141586.5
Species: Homo sapiens
Database: miEAA, NPInter mature

microRNAs (3):
hsa-miR-665 hsa-miR-193b-3p hsa-miR-485-3p
